hypomyelinating leukodystrophy 12
Drosophila melanogaster, Alliance of Genome Resources disease annotations

A hypomyelinating leukodystrophy characterized by autosomal recessive inheritance of severely delayed or even lack of psychomotor development that becomes apparent in the first months of life, acquired microcephaly and delayed myelination that has material basis in homozygous mutation in the VPS11 gene on chromosome 11q23.

Identifier: DOID:0060796
Synonyms: HLD12; neuroaxonal dystrophy, VPS11-related
Parent terms: is a autosomal recessive disease; is a hypomyelinating leukodystrophy
Evidence codes: IEA electronic annotation

Associated genes (1):
- Vps11 (Vacuolar protein sorting 11): implicated via orthology, IEA based on PEP5 (Sce), VPS11 (Hsa), vps11 (Dre)
